# EED226

Organism: Homo sapiens
Source: Probes & Drugs

Targets (7):
- ADRA2A (adrenoceptor alpha 2A): biochemical pActivity 4.82
- ADRA2C (adrenoceptor alpha 2C): biochemical pActivity 4.85
- EED (embryonic ectoderm development): inhibitor; biochemical pActivity 7.36; cellular pActivity 7.0
- EZH2 (enhancer of zeste 2 polycomb repressive complex 2 subunit): biochemical pActivity 7.09
- PDE4D (phosphodiesterase 4D): biochemical pActivity 4.7
- RBBP4 (RB binding protein 4, chromatin remodeling factor): biochemical pActivity 6.98
- SUZ12 (SUZ12 polycomb repressive complex 2 subunit): biochemical pActivity 7.09
